microRNA set: TCF3
Species: Homo sapiens
Database: miEAA, NPInter precursor

microRNAs (3):
- hsa-mir-320a
- hsa-mir-6838
- hsa-mir-107
